PC(20:5(5Z,8Z,11Z,14Z,17Z)/20:5(5Z,8Z,11Z,14Z,17Z))
Homo sapiens, Harmonizome dataset HMDB Metabolites of Enzymes

Link: http://www.hmdb.ca/metabolites/HMDB08511
Set type: metabolite
Association: protein-metabolite associations by manual literature curation
Measurement: association by literature curation

Genes (77):
ABCB4, APOA5, ARFGAP1, ATP10A, ATP10B, ATP10D, ATP11A, ATP11B, ATP11C, ATP8A1, ATP8A2, ATP8B1, ATP8B2, ATP8B3, ATP8B4, ATP9A, BDH1, CEPT1, CHKA, CHPT1, CLC, LCAT, LPCAT1, LPCAT2, LPCAT3,
LRAT, LYPLA1, LYPLA2, MOGAT2, PCTP, PCYT1A, PCYT1B, PEBP1, PEBP4, PEMT, PITPNA, PITPNB, PITPNM1, PITPNM2, PITPNM3, PLA2G10, PLA2G12A, PLA2G12B, PLA2G15, PLA2G1B, PLA2G2A, PLA2G2C, PLA2G2D, PLA2G2E, PLA2G2F,
PLA2G3, PLA2G4A, PLA2G4B, PLA2G4C, PLA2G4D, PLA2G4E, PLA2G4F, PLA2G5, PLA2G6, PLB1, PLCD3, PLD1, PLD2, PLD3, PLD4, PLD6, PLSCR1, PLSCR2, PLSCR3, PLSCR4, PLSCR5, PLTP, PNPLA6, PTDSS1, SCGB1A1,
SGMS1, SGMS2
